BL5697 (ARAP1)
Homo sapiens, Harmonizome dataset NURSA Protein Complexes

Set type: protein complex
Association: protein-protein complex associations by identification of protein in complex recovered using IP-MS
Measurement: protein complex by immuno-precipitation followed by mass spectrometry

Genes (52):
- SH3KBP1 (SH3 domain containing kinase binding protein 1)
- DGKA (diacylglycerol kinase alpha)
- HSPA5 (heat shock protein family A (Hsp70) member 5)
- DSP (desmoplakin)
- DCD (dermcidin)
- HSPA1L (heat shock protein family A (Hsp70) member 1 like)
- EPHB3 (EPH receptor B3)
- TUBB6 (tubulin beta 6 class V)
- HSPA2 (heat shock protein family A (Hsp70) member 2)
- HID1 (HID1 domain containing)
- DSG1 (desmoglein 1)
- B3GLCT (beta 3-glucosyltransferase)
- GRB2 (growth factor receptor bound protein 2)
- VIM (vimentin)
- XXYLT1 (xyloside xylosyltransferase 1)
- LEKR1 (leucine, glutamate and lysine rich 1)
- RARS1 (arginyl-tRNA synthetase 1)
- KLC3 (kinesin light chain 3)
- HSPA6 (heat shock protein family A (Hsp70) member 6)
- EEF1A2 (eukaryotic translation elongation factor 1 alpha 2)
- TUBA3E (tubulin alpha 3e)
- HSP90AB1 (heat shock protein 90 alpha family class B member 1)
- GIGYF2 (GRB10 interacting GYF protein 2)
- FXR2 (FMR1 autosomal homolog 2)
- PDXDC1 (pyridoxal dependent decarboxylase domain containing 1)
- TUBB2A (tubulin beta 2A class IIa)
- LYZ (lysozyme)
- CD2AP (CD2 associated protein)
- HSPA8 (heat shock protein family A (Hsp70) member 8)
- COPS7B (COP9 signalosome subunit 7B)
- MAP4K4 (mitogen-activated protein kinase kinase kinase kinase 4)
- TUBB4B (tubulin beta 4B class IVb)
- HSPA1B (heat shock protein family A (Hsp70) member 1B)
- GOLGB1 (golgin B1)
- PLEKHM1 (pleckstrin homology and RUN domain containing M1)
- TUBB (tubulin beta class I)
- EPM2A (EPM2A glucan phosphatase, laforin)
- PDZRN4 (PDZ domain containing ring finger 4)
- EEF1A1 (eukaryotic translation elongation factor 1 alpha 1)
- CAPZA1 (capping actin protein of muscle Z-line subunit alpha 1)
- HNRNPH1 (heterogeneous nuclear ribonucleoprotein H1)
- KIF11 (kinesin family member 11)
- ARAP1 (ArfGAP with RhoGAP domain, ankyrin repeat and PH domain 1)
- MYO9B (myosin IXB)
- HSP90AA1 (heat shock protein 90 alpha family class A member 1)
- ITGA5 (integrin subunit alpha 5)
- CAPZB (capping actin protein of muscle Z-line subunit beta)
- CEP135 (centrosomal protein 135)
- EEF1G (eukaryotic translation elongation factor 1 gamma)
- XPO4 (exportin 4)
- NSMF (NMDA receptor synaptonuclear signaling and neuronal migration factor)
- CCAR2 (cell cycle and apoptosis regulator 2)
